Organism: Homo sapiens
Source: Enrichr library PFOCR Pathways 2023
Set type: genes read from a pathway figure of a published paper
Resource: https://pfocr.wikipathways.org/

Genes (12):
- JAK2 (Janus kinase 2)
- STAT3 (signal transducer and activator of transcription 3)
- TGFB1 (transforming growth factor beta 1)
- STAT2 (signal transducer and activator of transcription 2)
- IFNGR2 (interferon gamma receptor 2)
- TGFBR1 (transforming growth factor beta receptor 1)
- IFNGR1 (interferon gamma receptor 1)
- STAT1 (signal transducer and activator of transcription 1)
- IFNAR2 (interferon alpha and beta receptor subunit 2)
- TGFBR2 (transforming growth factor beta receptor 2)
- IFNAR1 (interferon alpha and beta receptor subunit 1)
- TYK2 (tyrosine kinase 2)

Gene list: PMC8021797 F2
Study: PMC8021797
